ERMN (Homo sapiens): relations recorded in curated interaction databases

ERMN interacts with APP (BioGRID) [PMID 21832049]; CTNNB1 (IntAct) [PMID 20195357]; CUL7 (BioGRID) [PMID 31343991]; NEDD4 (BioGRID) [PMID 19953087]; RTN4IP1 (IntAct/BioGRID) [PMID 32296183]; SULT4A1 (IntAct/BioGRID) [PMID 28514442, 33961781].